Gene set: TG(18:1(9Z)/20:3n6/20:4(5Z,8Z,11Z,14Z))
Species: Homo sapiens
Database: Harmonizome dataset HMDB Metabolites of Enzymes
Link: http://www.hmdb.ca/metabolites/HMDB50070
Set type: metabolite
Association: protein-metabolite associations by manual literature curation
Measurement: association by literature curation

Genes (34):
APOA5, MOGAT1, APOB, DGAT2, PNLIPRP2, MOGAT3, DGAT1, CPT1B, CD36, MTTP, PNLIPRP1, PNLIP, MGLL, LIPC, CPT2, APOA1, CES1, APOE, LIPA, P4HB, APOA4, LIPG, PNPLA4, APOC3, PNPLA3,
CEL, LIPE, CETP, LPL, CPT1A, LIPF, MOGAT2, PLB1, SLC27A1
